Organism: Candida parapsilosis CDC317
Source: Gene Ontology annotations
Aspect: molecular function
Evidence codes: IEA electronic annotation

Genes annotated directly (1):
- CPAR2_703270 (phosphatidylinositol-3-/phosphoinositide 5-phosphatase): enables, IEA

GO term: inositol-4,5-bisphosphate 5-phosphatase activity
Catalysis of the reaction: 1D-myo-inositol 4,5-bisphosphate + H2O = 1D-myo-inositol 4-phosphate + phosphate.
Identifier: GO:0030487
Parent terms: is a inositol bisphosphate phosphatase activity
